Organism: Homo sapiens
Source: Rat Genome Database disease ontology annotations
Evidence codes: IAGP association of genotype and phenotype

Genes annotated directly (1):
- CEP63 (centrosomal protein 63): IAGP from ClinVar; IAGP from OMIM; IAGP from ClinVar PMID:16199547; 3 more

Disease: Seckel syndrome 6
A Seckel syndrome that has material basis in homozygous mutation in the CEP63 gene on chromosome 3q22.
Identifier: DOID:0070006
Synonyms: CEP63-RELATED CONDITION; SCKL6
Parent terms: is a Seckel syndrome
